microRNA set: DNA-binding transcription repressor activity, RNA polymerase II-specific (GO:0001227) (part 1 of 2)
Species: Homo sapiens
Database: miEAA, GO Annotations indirect mature

microRNAs (2104):
hsa-let-7a-2-3p, hsa-let-7a-3p, hsa-let-7a-5p, hsa-let-7b-3p, hsa-let-7b-5p, hsa-let-7c-3p, hsa-let-7c-5p, hsa-let-7d-5p, hsa-let-7e-5p, hsa-let-7f-1-3p, hsa-let-7f-2-3p, hsa-let-7f-5p, hsa-let-7g-3p, hsa-let-7g-5p, hsa-let-7i-5p, hsa-miR-1-3p, hsa-miR-100-3p, hsa-miR-100-5p, hsa-miR-101-3p, hsa-miR-101-5p, hsa-miR-103a-2-5p, hsa-miR-103a-3p, hsa-miR-103b, hsa-miR-105-5p, hsa-miR-106a-3p,
hsa-miR-106a-5p, hsa-miR-106b-3p, hsa-miR-106b-5p, hsa-miR-107, hsa-miR-10a-3p, hsa-miR-10a-5p, hsa-miR-10b-3p, hsa-miR-10b-5p, hsa-miR-1179, hsa-miR-1180-5p, hsa-miR-1181, hsa-miR-1185-1-3p, hsa-miR-1185-2-3p, hsa-miR-1193, hsa-miR-1197, hsa-miR-1199-3p, hsa-miR-1199-5p, hsa-miR-1200, hsa-miR-1204, hsa-miR-1205, hsa-miR-1206, hsa-miR-1207-5p, hsa-miR-1208, hsa-miR-122-3p, hsa-miR-122-5p,
hsa-miR-1224-3p, hsa-miR-1224-5p, hsa-miR-1225-3p, hsa-miR-1226-3p, hsa-miR-1227-3p, hsa-miR-1227-5p, hsa-miR-1228-3p, hsa-miR-1228-5p, hsa-miR-1229-3p, hsa-miR-1229-5p, hsa-miR-122b-3p, hsa-miR-122b-5p, hsa-miR-1233-5p, hsa-miR-1234-3p, hsa-miR-1236-3p, hsa-miR-1236-5p, hsa-miR-1237-3p, hsa-miR-1237-5p, hsa-miR-1238-3p, hsa-miR-1238-5p, hsa-miR-124-3p, hsa-miR-1244, hsa-miR-1245a, hsa-miR-1245b-3p, hsa-miR-1246,
hsa-miR-1247-3p, hsa-miR-1248, hsa-miR-1249-5p, hsa-miR-1250-3p, hsa-miR-1251-3p, hsa-miR-1252-3p, hsa-miR-1252-5p, hsa-miR-1253, hsa-miR-1255a, hsa-miR-1255b-5p, hsa-miR-1257, hsa-miR-1258, hsa-miR-125a-3p, hsa-miR-125a-5p, hsa-miR-125b-1-3p, hsa-miR-125b-2-3p, hsa-miR-125b-5p, hsa-miR-126-3p, hsa-miR-126-5p, hsa-miR-1260a, hsa-miR-1260b, hsa-miR-1261, hsa-miR-1262, hsa-miR-1263, hsa-miR-1264,
hsa-miR-1265, hsa-miR-1266-3p, hsa-miR-1266-5p, hsa-miR-1267, hsa-miR-1268a, hsa-miR-1268b, hsa-miR-1269a, hsa-miR-1269b, hsa-miR-127-3p, hsa-miR-127-5p, hsa-miR-1270, hsa-miR-1271-3p, hsa-miR-1272, hsa-miR-1273c, hsa-miR-1273h-3p, hsa-miR-1273h-5p, hsa-miR-1275, hsa-miR-1277-5p, hsa-miR-1278, hsa-miR-1279, hsa-miR-128-1-5p, hsa-miR-128-2-5p, hsa-miR-128-3p, hsa-miR-1281, hsa-miR-1283,
hsa-miR-1285-3p, hsa-miR-1285-5p, hsa-miR-1287-3p, hsa-miR-1288-3p, hsa-miR-1288-5p, hsa-miR-1289, hsa-miR-129-2-3p, hsa-miR-129-5p, hsa-miR-1291, hsa-miR-1293, hsa-miR-1294, hsa-miR-1295b-3p, hsa-miR-1295b-5p, hsa-miR-1296-3p, hsa-miR-1296-5p, hsa-miR-1297, hsa-miR-1299, hsa-miR-1301-3p, hsa-miR-1301-5p, hsa-miR-1303, hsa-miR-1304-3p, hsa-miR-1304-5p, hsa-miR-1305, hsa-miR-1306-3p, hsa-miR-1306-5p,
hsa-miR-1307-3p, hsa-miR-130a-3p, hsa-miR-130a-5p, hsa-miR-130b-3p, hsa-miR-130b-5p, hsa-miR-132-3p, hsa-miR-132-5p, hsa-miR-1321, hsa-miR-1322, hsa-miR-1323, hsa-miR-1324, hsa-miR-133a-3p, hsa-miR-133a-5p, hsa-miR-133b, hsa-miR-134-3p, hsa-miR-134-5p, hsa-miR-1343-3p, hsa-miR-1343-5p, hsa-miR-135a-3p, hsa-miR-135a-5p, hsa-miR-135b-5p, hsa-miR-136-5p, hsa-miR-137-3p, hsa-miR-138-1-3p, hsa-miR-138-2-3p,
hsa-miR-138-5p, hsa-miR-139-3p, hsa-miR-139-5p, hsa-miR-140-3p, hsa-miR-140-5p, hsa-miR-141-3p, hsa-miR-141-5p, hsa-miR-142-3p, hsa-miR-142-5p, hsa-miR-143-3p, hsa-miR-143-5p, hsa-miR-144-3p, hsa-miR-144-5p, hsa-miR-145-5p, hsa-miR-1468-3p, hsa-miR-146a-3p, hsa-miR-146a-5p, hsa-miR-146b-5p, hsa-miR-1470, hsa-miR-147a, hsa-miR-147b-3p, hsa-miR-148a-3p, hsa-miR-148a-5p, hsa-miR-148b-3p, hsa-miR-148b-5p,
hsa-miR-149-3p, hsa-miR-149-5p, hsa-miR-150-3p, hsa-miR-150-5p, hsa-miR-151a-5p, hsa-miR-152-3p, hsa-miR-152-5p, hsa-miR-153-3p, hsa-miR-153-5p, hsa-miR-1537-3p, hsa-miR-1539, hsa-miR-154-5p, hsa-miR-155-3p, hsa-miR-155-5p, hsa-miR-1587, hsa-miR-15a-3p, hsa-miR-15a-5p, hsa-miR-15b-3p, hsa-miR-15b-5p, hsa-miR-16-1-3p, hsa-miR-16-2-3p, hsa-miR-16-5p, hsa-miR-17-3p, hsa-miR-17-5p, hsa-miR-181a-3p,
hsa-miR-181a-5p, hsa-miR-181b-2-3p, hsa-miR-181b-3p, hsa-miR-181b-5p, hsa-miR-181c-5p, hsa-miR-181d-5p, hsa-miR-182-3p, hsa-miR-182-5p, hsa-miR-1825, hsa-miR-1827, hsa-miR-183-3p, hsa-miR-183-5p, hsa-miR-184, hsa-miR-185-3p, hsa-miR-185-5p, hsa-miR-186-3p, hsa-miR-186-5p, hsa-miR-187-3p, hsa-miR-187-5p, hsa-miR-188-3p, hsa-miR-188-5p, hsa-miR-18a-3p, hsa-miR-18a-5p, hsa-miR-18b-5p, hsa-miR-1908-3p,
hsa-miR-1908-5p, hsa-miR-1909-3p, hsa-miR-1909-5p, hsa-miR-190a-3p, hsa-miR-190a-5p, hsa-miR-191-3p, hsa-miR-191-5p, hsa-miR-1910-3p, hsa-miR-1911-5p, hsa-miR-1912-3p, hsa-miR-1913, hsa-miR-1914-3p, hsa-miR-1914-5p, hsa-miR-1915-3p, hsa-miR-1915-5p, hsa-miR-192-3p, hsa-miR-192-5p, hsa-miR-193a-3p, hsa-miR-193a-5p, hsa-miR-193b-3p, hsa-miR-193b-5p, hsa-miR-194-3p, hsa-miR-195-3p, hsa-miR-195-5p, hsa-miR-196a-3p,
hsa-miR-196a-5p, hsa-miR-196b-5p, hsa-miR-197-3p, hsa-miR-197-5p, hsa-miR-1972, hsa-miR-1976, hsa-miR-198, hsa-miR-199a-3p, hsa-miR-199a-5p, hsa-miR-199b-3p, hsa-miR-199b-5p, hsa-miR-19a-3p, hsa-miR-19a-5p, hsa-miR-19b-1-5p, hsa-miR-19b-2-5p, hsa-miR-19b-3p, hsa-miR-200a-3p, hsa-miR-200a-5p, hsa-miR-200b-3p, hsa-miR-200b-5p, hsa-miR-200c-3p, hsa-miR-202-3p, hsa-miR-202-5p, hsa-miR-203a-3p, hsa-miR-203a-5p,
hsa-miR-203b-3p, hsa-miR-204-3p, hsa-miR-204-5p, hsa-miR-205-3p, hsa-miR-205-5p, hsa-miR-2052, hsa-miR-2053, hsa-miR-2054, hsa-miR-206, hsa-miR-208a-5p, hsa-miR-208b-5p, hsa-miR-20a-3p, hsa-miR-20a-5p, hsa-miR-20b-5p, hsa-miR-21-3p, hsa-miR-21-5p, hsa-miR-210-3p, hsa-miR-210-5p, hsa-miR-211-3p, hsa-miR-211-5p, hsa-miR-2110, hsa-miR-2113, hsa-miR-2114-3p, hsa-miR-2114-5p, hsa-miR-2115-3p,
hsa-miR-2115-5p, hsa-miR-2116-3p, hsa-miR-2116-5p, hsa-miR-2117, hsa-miR-212-3p, hsa-miR-212-5p, hsa-miR-214-3p, hsa-miR-214-5p, hsa-miR-215-3p, hsa-miR-215-5p, hsa-miR-216a-3p, hsa-miR-216a-5p, hsa-miR-216b-3p, hsa-miR-216b-5p, hsa-miR-217-5p, hsa-miR-218-2-3p, hsa-miR-218-5p, hsa-miR-219a-1-3p, hsa-miR-219a-2-3p, hsa-miR-219a-5p, hsa-miR-219b-3p, hsa-miR-22-3p, hsa-miR-22-5p, hsa-miR-221-3p, hsa-miR-221-5p,
hsa-miR-222-3p, hsa-miR-222-5p, hsa-miR-223-3p, hsa-miR-223-5p, hsa-miR-224-3p, hsa-miR-224-5p, hsa-miR-2276-3p, hsa-miR-2276-5p, hsa-miR-2278, hsa-miR-2355-3p, hsa-miR-2355-5p, hsa-miR-2392, hsa-miR-23a-3p, hsa-miR-23a-5p, hsa-miR-23b-3p, hsa-miR-23b-5p, hsa-miR-23c, hsa-miR-24-1-5p, hsa-miR-24-2-5p, hsa-miR-24-3p, hsa-miR-2467-3p, hsa-miR-2467-5p, hsa-miR-25-3p, hsa-miR-25-5p, hsa-miR-2681-3p,
hsa-miR-2681-5p, hsa-miR-2682-5p, hsa-miR-26a-1-3p, hsa-miR-26a-2-3p, hsa-miR-26a-5p, hsa-miR-26b-3p, hsa-miR-26b-5p, hsa-miR-27a-3p, hsa-miR-27a-5p, hsa-miR-27b-3p, hsa-miR-27b-5p, hsa-miR-28-3p, hsa-miR-28-5p, hsa-miR-2861, hsa-miR-2909, hsa-miR-296-3p, hsa-miR-297, hsa-miR-298, hsa-miR-299-3p, hsa-miR-299-5p, hsa-miR-29a-3p, hsa-miR-29b-1-5p, hsa-miR-29b-2-5p, hsa-miR-29b-3p, hsa-miR-29c-3p,
hsa-miR-300, hsa-miR-301a-3p, hsa-miR-301a-5p, hsa-miR-301b-3p, hsa-miR-301b-5p, hsa-miR-302a-3p, hsa-miR-302a-5p, hsa-miR-302b-3p, hsa-miR-302b-5p, hsa-miR-302c-3p, hsa-miR-302c-5p, hsa-miR-302d-3p, hsa-miR-302d-5p, hsa-miR-302e, hsa-miR-302f, hsa-miR-3064-5p, hsa-miR-3065-3p, hsa-miR-3065-5p, hsa-miR-3074-3p, hsa-miR-3074-5p, hsa-miR-30a-3p, hsa-miR-30a-5p, hsa-miR-30b-3p, hsa-miR-30b-5p, hsa-miR-30c-1-3p,
hsa-miR-30c-2-3p, hsa-miR-30c-5p, hsa-miR-30d-3p, hsa-miR-30d-5p, hsa-miR-30e-3p, hsa-miR-30e-5p, hsa-miR-31-3p, hsa-miR-31-5p, hsa-miR-3115, hsa-miR-3116, hsa-miR-3117-3p, hsa-miR-3118, hsa-miR-3119, hsa-miR-3120-5p, hsa-miR-3121-3p, hsa-miR-3121-5p, hsa-miR-3122, hsa-miR-3123, hsa-miR-3124-3p, hsa-miR-3125, hsa-miR-3126-5p, hsa-miR-3127-3p, hsa-miR-3127-5p, hsa-miR-3128, hsa-miR-3129-3p,
hsa-miR-3129-5p, hsa-miR-3130-3p, hsa-miR-3130-5p, hsa-miR-3132, hsa-miR-3133, hsa-miR-3134, hsa-miR-3135b, hsa-miR-3136-3p, hsa-miR-3136-5p, hsa-miR-3138, hsa-miR-3139, hsa-miR-3140-3p, hsa-miR-3140-5p, hsa-miR-3141, hsa-miR-3143, hsa-miR-3144-3p, hsa-miR-3144-5p, hsa-miR-3145-3p, hsa-miR-3146, hsa-miR-3147, hsa-miR-3148, hsa-miR-3149, hsa-miR-3150a-3p, hsa-miR-3150b-3p, hsa-miR-3151-5p,
hsa-miR-3152-3p, hsa-miR-3152-5p, hsa-miR-3153, hsa-miR-3154, hsa-miR-3155a, hsa-miR-3155b, hsa-miR-3156-3p, hsa-miR-3156-5p, hsa-miR-3157-3p, hsa-miR-3157-5p, hsa-miR-3158-3p, hsa-miR-3158-5p, hsa-miR-3159, hsa-miR-3160-3p, hsa-miR-3160-5p, hsa-miR-3161, hsa-miR-3162-3p, hsa-miR-3162-5p, hsa-miR-3163, hsa-miR-3165, hsa-miR-3166, hsa-miR-3168, hsa-miR-3169, hsa-miR-3170, hsa-miR-3171,
hsa-miR-3173-3p, hsa-miR-3174, hsa-miR-3175, hsa-miR-3177-3p, hsa-miR-3177-5p, hsa-miR-3178, hsa-miR-3179, hsa-miR-3180, hsa-miR-3180-3p, hsa-miR-3180-5p, hsa-miR-3182, hsa-miR-3183, hsa-miR-3184-3p, hsa-miR-3184-5p, hsa-miR-3186-3p, hsa-miR-3186-5p, hsa-miR-3187-3p, hsa-miR-3187-5p, hsa-miR-3188, hsa-miR-3189-3p, hsa-miR-3190-3p, hsa-miR-3190-5p, hsa-miR-3191-3p, hsa-miR-3191-5p, hsa-miR-3192-5p,
hsa-miR-3193, hsa-miR-3194-3p, hsa-miR-3196, hsa-miR-3198, hsa-miR-32-5p, hsa-miR-3202, hsa-miR-320a-3p, hsa-miR-320b, hsa-miR-320c, hsa-miR-320d, hsa-miR-320e, hsa-miR-323a-3p, hsa-miR-324-3p, hsa-miR-324-5p, hsa-miR-326, hsa-miR-328-3p, hsa-miR-328-5p, hsa-miR-329-3p, hsa-miR-329-5p, hsa-miR-330-3p, hsa-miR-330-5p, hsa-miR-331-3p, hsa-miR-331-5p, hsa-miR-335-3p, hsa-miR-335-5p,
hsa-miR-337-3p, hsa-miR-338-3p, hsa-miR-338-5p, hsa-miR-339-3p, hsa-miR-339-5p, hsa-miR-33a-3p, hsa-miR-33a-5p, hsa-miR-33b-3p, hsa-miR-33b-5p, hsa-miR-340-3p, hsa-miR-340-5p, hsa-miR-342-3p, hsa-miR-342-5p, hsa-miR-345-3p, hsa-miR-345-5p, hsa-miR-346, hsa-miR-34a-3p, hsa-miR-34a-5p, hsa-miR-34b-3p, hsa-miR-34b-5p, hsa-miR-34c-5p, hsa-miR-3529-3p, hsa-miR-3529-5p, hsa-miR-3605-5p, hsa-miR-3606-3p,
hsa-miR-3606-5p, hsa-miR-3609, hsa-miR-361-3p, hsa-miR-361-5p, hsa-miR-3612, hsa-miR-3613-3p, hsa-miR-3613-5p, hsa-miR-3614-3p, hsa-miR-3614-5p, hsa-miR-3615, hsa-miR-3616-3p, hsa-miR-3616-5p, hsa-miR-3617-5p, hsa-miR-3619-5p, hsa-miR-362-3p, hsa-miR-362-5p, hsa-miR-3620-3p, hsa-miR-3620-5p, hsa-miR-3622a-3p, hsa-miR-3622a-5p, hsa-miR-3622b-3p, hsa-miR-3622b-5p, hsa-miR-363-3p, hsa-miR-363-5p, hsa-miR-3646,
hsa-miR-3648, hsa-miR-3650, hsa-miR-3651, hsa-miR-3652, hsa-miR-3655, hsa-miR-3657, hsa-miR-3658, hsa-miR-3659, hsa-miR-365a-3p, hsa-miR-365a-5p, hsa-miR-365b-3p, hsa-miR-365b-5p, hsa-miR-3660, hsa-miR-3662, hsa-miR-3663-5p, hsa-miR-3664-3p, hsa-miR-3664-5p, hsa-miR-3665, hsa-miR-3666, hsa-miR-3667-3p, hsa-miR-3667-5p, hsa-miR-3668, hsa-miR-367-3p, hsa-miR-367-5p, hsa-miR-3670,
hsa-miR-3671, hsa-miR-3672, hsa-miR-3674, hsa-miR-3675-3p, hsa-miR-3677-5p, hsa-miR-3678-3p, hsa-miR-3679-3p, hsa-miR-3680-3p, hsa-miR-3680-5p, hsa-miR-3681-3p, hsa-miR-3681-5p, hsa-miR-3682-5p, hsa-miR-3683, hsa-miR-3684, hsa-miR-3685, hsa-miR-3686, hsa-miR-3688-3p, hsa-miR-3689a-3p, hsa-miR-3689a-5p, hsa-miR-3689b-3p, hsa-miR-3689b-5p, hsa-miR-3689c, hsa-miR-3689d, hsa-miR-3689e, hsa-miR-3689f,
hsa-miR-369-3p, hsa-miR-3691-3p, hsa-miR-3691-5p, hsa-miR-3692-3p, hsa-miR-3692-5p, hsa-miR-370-3p, hsa-miR-370-5p, hsa-miR-3714, hsa-miR-371a-3p, hsa-miR-371a-5p, hsa-miR-371b-3p, hsa-miR-371b-5p, hsa-miR-372-3p, hsa-miR-372-5p, hsa-miR-373-3p, hsa-miR-373-5p, hsa-miR-374a-3p, hsa-miR-374a-5p, hsa-miR-374b-3p, hsa-miR-374b-5p, hsa-miR-374c-5p, hsa-miR-375-3p, hsa-miR-376a-2-5p, hsa-miR-376a-3p, hsa-miR-376b-3p,
hsa-miR-376b-5p, hsa-miR-376c-3p, hsa-miR-376c-5p, hsa-miR-377-3p, hsa-miR-377-5p, hsa-miR-378a-3p, hsa-miR-378a-5p, hsa-miR-378b, hsa-miR-378c, hsa-miR-378d, hsa-miR-378e, hsa-miR-378f, hsa-miR-378g, hsa-miR-378h, hsa-miR-378i, hsa-miR-379-5p, hsa-miR-380-3p, hsa-miR-381-3p, hsa-miR-381-5p, hsa-miR-382-3p, hsa-miR-382-5p, hsa-miR-383-3p, hsa-miR-383-5p, hsa-miR-384, hsa-miR-3908,
hsa-miR-3909, hsa-miR-3910, hsa-miR-3911, hsa-miR-3912-5p, hsa-miR-3913-3p, hsa-miR-3913-5p, hsa-miR-3914, hsa-miR-3915, hsa-miR-3916, hsa-miR-3918, hsa-miR-3919, hsa-miR-3921, hsa-miR-3922-5p, hsa-miR-3924, hsa-miR-3925-3p, hsa-miR-3925-5p, hsa-miR-3926, hsa-miR-3927-3p, hsa-miR-3927-5p, hsa-miR-3928-3p, hsa-miR-3928-5p, hsa-miR-3929, hsa-miR-3934-3p, hsa-miR-3934-5p, hsa-miR-3935,
hsa-miR-3936, hsa-miR-3937, hsa-miR-3938, hsa-miR-3940-3p, hsa-miR-3941, hsa-miR-3942-3p, hsa-miR-3942-5p, hsa-miR-3943, hsa-miR-3944-5p, hsa-miR-3960, hsa-miR-3973, hsa-miR-3974, hsa-miR-3975, hsa-miR-3976, hsa-miR-3977, hsa-miR-3978, hsa-miR-409-3p, hsa-miR-409-5p, hsa-miR-410-3p, hsa-miR-411-5p, hsa-miR-412-3p, hsa-miR-421, hsa-miR-422a, hsa-miR-423-3p, hsa-miR-423-5p,
hsa-miR-424-5p, hsa-miR-425-3p, hsa-miR-425-5p, hsa-miR-4251, hsa-miR-4252, hsa-miR-4253, hsa-miR-4254, hsa-miR-4255, hsa-miR-4256, hsa-miR-4257, hsa-miR-4258, hsa-miR-4259, hsa-miR-4260, hsa-miR-4261, hsa-miR-4262, hsa-miR-4263, hsa-miR-4264, hsa-miR-4265, hsa-miR-4267, hsa-miR-4268, hsa-miR-4269, hsa-miR-4270, hsa-miR-4271, hsa-miR-4272, hsa-miR-4273,
hsa-miR-4275, hsa-miR-4276, hsa-miR-4277, hsa-miR-4279, hsa-miR-4280, hsa-miR-4282, hsa-miR-4283, hsa-miR-4284, hsa-miR-4285, hsa-miR-4286, hsa-miR-4287, hsa-miR-4289, hsa-miR-429, hsa-miR-4290, hsa-miR-4291, hsa-miR-4292, hsa-miR-4293, hsa-miR-4294, hsa-miR-4295, hsa-miR-4296, hsa-miR-4297, hsa-miR-4299, hsa-miR-4300, hsa-miR-4301, hsa-miR-4302,
hsa-miR-4303, hsa-miR-4305, hsa-miR-4306, hsa-miR-4307, hsa-miR-4308, hsa-miR-4309, hsa-miR-431-3p, hsa-miR-431-5p, hsa-miR-4310, hsa-miR-4311, hsa-miR-4312, hsa-miR-4313, hsa-miR-4314, hsa-miR-4316, hsa-miR-4317, hsa-miR-4319, hsa-miR-432-3p, hsa-miR-4322, hsa-miR-4323, hsa-miR-4324, hsa-miR-4325, hsa-miR-4326, hsa-miR-4327, hsa-miR-4328, hsa-miR-4329,
hsa-miR-433-3p, hsa-miR-433-5p, hsa-miR-4420, hsa-miR-4422, hsa-miR-4423-3p, hsa-miR-4423-5p, hsa-miR-4424, hsa-miR-4425, hsa-miR-4426, hsa-miR-4427, hsa-miR-4428, hsa-miR-4429, hsa-miR-4430, hsa-miR-4432, hsa-miR-4433a-3p, hsa-miR-4433a-5p, hsa-miR-4433b-3p, hsa-miR-4433b-5p, hsa-miR-4434, hsa-miR-4435, hsa-miR-4436a, hsa-miR-4436b-3p, hsa-miR-4436b-5p, hsa-miR-4437, hsa-miR-4438,
hsa-miR-4439, hsa-miR-4441, hsa-miR-4443, hsa-miR-4445-5p, hsa-miR-4446-3p, hsa-miR-4446-5p, hsa-miR-4447, hsa-miR-4449, hsa-miR-4450, hsa-miR-4451, hsa-miR-4452, hsa-miR-4453, hsa-miR-4455, hsa-miR-4457, hsa-miR-4458, hsa-miR-4462, hsa-miR-4463, hsa-miR-4464, hsa-miR-4465, hsa-miR-4466, hsa-miR-4467, hsa-miR-4468, hsa-miR-4469, hsa-miR-4470, hsa-miR-4471,
hsa-miR-4472, hsa-miR-4473, hsa-miR-4474-3p, hsa-miR-4475, hsa-miR-4476, hsa-miR-4477a, hsa-miR-4477b, hsa-miR-4478, hsa-miR-448, hsa-miR-4480, hsa-miR-4482-3p, hsa-miR-4482-5p, hsa-miR-4483, hsa-miR-4484, hsa-miR-4485-5p, hsa-miR-4486, hsa-miR-4487, hsa-miR-4488, hsa-miR-4489, hsa-miR-4490, hsa-miR-4491, hsa-miR-4492, hsa-miR-4493, hsa-miR-4494, hsa-miR-4495,
hsa-miR-4496, hsa-miR-4498, hsa-miR-4499, hsa-miR-449a, hsa-miR-449b-3p, hsa-miR-449b-5p, hsa-miR-449c-3p, hsa-miR-449c-5p, hsa-miR-4500, hsa-miR-4501, hsa-miR-4502, hsa-miR-4503, hsa-miR-4504, hsa-miR-4505, hsa-miR-4508, hsa-miR-4509, hsa-miR-450a-1-3p, hsa-miR-450a-2-3p, hsa-miR-450b-3p, hsa-miR-450b-5p, hsa-miR-4510, hsa-miR-4511, hsa-miR-4512, hsa-miR-4513, hsa-miR-4514,
hsa-miR-4515, hsa-miR-4516, hsa-miR-4517, hsa-miR-4518, hsa-miR-4519, hsa-miR-451a, hsa-miR-451b, hsa-miR-452-3p, hsa-miR-452-5p, hsa-miR-4520-2-3p, hsa-miR-4520-3p, hsa-miR-4522, hsa-miR-4524a-3p, hsa-miR-4524a-5p, hsa-miR-4524b-3p, hsa-miR-4524b-5p, hsa-miR-4526, hsa-miR-4528, hsa-miR-4529-3p, hsa-miR-4530, hsa-miR-4531, hsa-miR-4533, hsa-miR-4534, hsa-miR-4536-3p, hsa-miR-4537,
hsa-miR-4538, hsa-miR-4539, hsa-miR-454-3p, hsa-miR-454-5p, hsa-miR-455-3p, hsa-miR-455-5p, hsa-miR-4632-3p, hsa-miR-4632-5p, hsa-miR-4635, hsa-miR-4636, hsa-miR-4638-3p, hsa-miR-4638-5p, hsa-miR-4639-3p, hsa-miR-4639-5p, hsa-miR-4640-3p, hsa-miR-4640-5p, hsa-miR-4643, hsa-miR-4644, hsa-miR-4645-3p, hsa-miR-4645-5p, hsa-miR-4646-3p, hsa-miR-4646-5p, hsa-miR-4647, hsa-miR-4648, hsa-miR-4649-3p,
hsa-miR-4650-3p, hsa-miR-4650-5p, hsa-miR-4651, hsa-miR-4652-3p, hsa-miR-4652-5p, hsa-miR-4653-5p, hsa-miR-4654, hsa-miR-4655-5p, hsa-miR-4656, hsa-miR-4657, hsa-miR-4658, hsa-miR-4659a-3p, hsa-miR-4659a-5p, hsa-miR-4659b-3p, hsa-miR-4659b-5p, hsa-miR-466, hsa-miR-4660, hsa-miR-4662a-5p, hsa-miR-4662b, hsa-miR-4664-5p, hsa-miR-4665-5p, hsa-miR-4666a-3p, hsa-miR-4666a-5p, hsa-miR-4666b, hsa-miR-4667-3p,
hsa-miR-4667-5p, hsa-miR-4668-3p, hsa-miR-4668-5p, hsa-miR-4669, hsa-miR-4671-3p, hsa-miR-4671-5p, hsa-miR-4672, hsa-miR-4673, hsa-miR-4674, hsa-miR-4675, hsa-miR-4676-3p, hsa-miR-4676-5p, hsa-miR-4677-3p, hsa-miR-4677-5p, hsa-miR-4678, hsa-miR-4679, hsa-miR-4680-3p, hsa-miR-4680-5p, hsa-miR-4681, hsa-miR-4682, hsa-miR-4683, hsa-miR-4684-5p, hsa-miR-4685-3p, hsa-miR-4686, hsa-miR-4687-3p,
hsa-miR-4688, hsa-miR-4689, hsa-miR-4690-3p, hsa-miR-4690-5p, hsa-miR-4691-3p, hsa-miR-4691-5p, hsa-miR-4692, hsa-miR-4693-3p, hsa-miR-4693-5p, hsa-miR-4694-3p, hsa-miR-4695-3p, hsa-miR-4695-5p, hsa-miR-4696, hsa-miR-4697-3p, hsa-miR-4697-5p, hsa-miR-4698, hsa-miR-4699-3p, hsa-miR-4699-5p, hsa-miR-4700-3p, hsa-miR-4700-5p, hsa-miR-4701-3p, hsa-miR-4701-5p, hsa-miR-4703-3p, hsa-miR-4703-5p, hsa-miR-4704-5p,
hsa-miR-4705, hsa-miR-4706, hsa-miR-4707-3p, hsa-miR-4708-3p, hsa-miR-4708-5p, hsa-miR-4709-3p, hsa-miR-4709-5p, hsa-miR-4710, hsa-miR-4711-3p, hsa-miR-4711-5p, hsa-miR-4712-3p, hsa-miR-4712-5p, hsa-miR-4713-3p, hsa-miR-4713-5p, hsa-miR-4714-3p, hsa-miR-4714-5p, hsa-miR-4715-3p, hsa-miR-4715-5p, hsa-miR-4716-3p, hsa-miR-4716-5p, hsa-miR-4717-3p, hsa-miR-4719, hsa-miR-4720-3p, hsa-miR-4720-5p, hsa-miR-4721
